Organism: Homo sapiens
Source: miEAA, GO Annotations indirect mature

microRNAs (11):
hsa-miR-204-5p, hsa-miR-211-5p, hsa-miR-2467-3p, hsa-miR-33a-3p, hsa-miR-409-3p, hsa-miR-4446-5p, hsa-miR-4755-5p, hsa-miR-5006-3p, hsa-miR-5582-5p, hsa-miR-623, hsa-miR-6832-3p

microRNA set: nicotinic acid receptor activity (GO:0070553)
